# Posterior pituitary hypoplasia

Organism: Homo sapiens
Source: Human Phenotype Ontology gene annotations

Underdevelopment of the neurohypophysis.

Genes with this phenotype in their diseases (2):
- DYRK1A (dual specificity tyrosine phosphorylation regulated kinase 1A): Intellectual disability syndrome due to a DYRK1A point mutation (ORPHA:464311, occasional); DYRK1A-related intellectual disability syndrome due to 21q22.13q22.2 microdeletion (ORPHA:268261, frequent)
- OTX2 (orthodenticle homeobox 2): pituitary hormone deficiency, combined, 6 (OMIM:613986, 1/2)

Identifier: HP:0011757
Synonyms: Neurohypophysis hypoplasia
Parent terms: is a Posterior pituitary dysgenesis
